# response to X-ray (GO:0010165)

Organism: Homo sapiens
Source: miEAA, GO Annotations indirect mature

microRNAs (92):
hsa-miR-5003-3p, hsa-miR-211-5p, hsa-miR-4692, hsa-miR-7705, hsa-miR-208b-5p, hsa-miR-1180-5p, hsa-miR-2115-5p, hsa-miR-3184-3p, hsa-miR-5011-5p, hsa-miR-516b-3p, hsa-miR-3121-5p, hsa-miR-567, hsa-miR-1277-5p, hsa-miR-4286, hsa-miR-7108-3p, hsa-miR-670-3p, hsa-miR-511-3p, hsa-miR-6832-3p, hsa-miR-335-5p, hsa-miR-124-3p, hsa-miR-3180-5p, hsa-miR-4771, hsa-miR-193b-3p, hsa-miR-4652-3p, hsa-miR-215-5p,
hsa-miR-3163, hsa-miR-574-5p, hsa-miR-2116-5p, hsa-miR-221-3p, hsa-miR-22-5p, hsa-miR-4743-3p, hsa-miR-3616-5p, hsa-miR-934, hsa-miR-4514, hsa-miR-138-1-3p, hsa-miR-4677-5p, hsa-miR-660-5p, hsa-miR-101-3p, hsa-miR-15a-5p, hsa-miR-7162-5p, hsa-miR-297, hsa-miR-499b-5p, hsa-miR-580-3p, hsa-miR-208a-5p, hsa-miR-371b-3p, hsa-miR-1825, hsa-miR-222-5p, hsa-miR-4313, hsa-miR-539-5p, hsa-miR-320a-3p,
hsa-miR-648, hsa-miR-223-5p, hsa-miR-16-5p, hsa-miR-4269, hsa-miR-552-5p, hsa-miR-573, hsa-miR-92a-3p, hsa-miR-186-5p, hsa-miR-3157-3p, hsa-miR-199b-5p, hsa-miR-1264, hsa-miR-596, hsa-miR-4691-3p, hsa-miR-203a-5p, hsa-miR-642a-5p, hsa-miR-6715b-5p, hsa-miR-183-5p, hsa-miR-513b-3p, hsa-miR-155-5p, hsa-miR-16-1-3p, hsa-miR-431-5p, hsa-miR-21-5p, hsa-miR-199a-5p, hsa-miR-7114-3p, hsa-miR-192-5p,
hsa-miR-26b-5p, hsa-miR-132-3p, hsa-miR-4635, hsa-miR-190a-3p, hsa-miR-526b-5p, hsa-miR-1-3p, hsa-miR-196a-5p, hsa-miR-6867-5p, hsa-miR-516a-3p, hsa-miR-4742-5p, hsa-miR-7977, hsa-miR-204-5p, hsa-miR-18b-3p, hsa-miR-6849-3p, hsa-miR-3157-5p, hsa-miR-30a-5p, hsa-miR-4494
